# L-homoserine biosynthetic process

Organism: Arabidopsis thaliana
Source: Gene Ontology annotations
Aspect: biological process
Evidence codes: IBA biological aspect of ancestor

The chemical reactions and pathways resulting in the formation of homoserine, alpha-amino-gamma-hydroxybutyric acid.

Genes annotated directly: involved in, IBA (5):
AK-HSDH I, AK-HSDH II, AK-LYS1, AK3, CARAB-AK-LYS

Identifier: GO:0009090
Synonyms: homoserine anabolism; homoserine biosynthesis; homoserine formation; homoserine synthesis
Parent terms: is a amino acid biosynthetic process; is a L-homoserine metabolic process; is a non-proteinogenic amino acid biosynthetic process
